Phenotype: Foot polydactyly
Species: Homo sapiens
Database: Human Phenotype Ontology gene annotations
Description: A kind of polydactyly characterized by the presence of a supernumerary toe or toes.
Identifier: HP:0001829
Synonyms: Duplication of bones of the toes; Polydactyly of feet; Polydactyly of the foot
Parent terms: is a Abnormal toe morphology; is a Duplication involving bones of the feet; is a Polydactyly
Child terms with annotated genes: Postaxial foot polydactyly (73); Preaxial foot polydactyly (22); Mesoaxial foot polydactyly (6); Mirror image foot polydactyly (1)

Genes with this phenotype in their diseases (78):
- ABCA12 (ATP binding cassette subfamily A member 12): Harlequin ichthyosis (ORPHA:457, occasional)
- AHI1 (Abelson helper integration site 1): Isolated Joubert syndrome (ORPHA:475, occasional); Joubert syndrome with ocular anomaly (ORPHA:220493, occasional)
- ARL13B (ARF like GTPase 13B): Isolated Joubert syndrome (ORPHA:475, occasional)
- ARL3 (ARF like GTPase 3): Isolated Joubert syndrome (ORPHA:475, occasional)
- ARL6 (ARF like GTPase 6): Bardet-Biedl syndrome 1 (OMIM:209900)
- ARMC9 (armadillo repeat containing 9): Isolated Joubert syndrome (ORPHA:475, occasional)
- ARVCF (ARVCF delta catenin family member): 22q11.2 deletion syndrome (ORPHA:567, occasional)
- B9D1 (B9 domain containing 1): Isolated Joubert syndrome (ORPHA:475, occasional)
- B9D2 (B9 domain containing 2): Isolated Joubert syndrome (ORPHA:475, occasional)
- BBS1 (Bardet-Biedl syndrome 1): Bardet-Biedl syndrome 1 (OMIM:209900)
- CASZ1 (castor zinc finger 1): 1p36 deletion syndrome (ORPHA:1606, occasional)
- CBY1 (chibby 1, beta catenin antagonist): Isolated Joubert syndrome (ORPHA:475, occasional)
- CC2D2A (coiled-coil and C2 domain containing 2A): Joubert syndrome with oculorenal defect (ORPHA:2318, occasional)
- CCDC28B (coiled-coil domain containing 28B): Bardet-Biedl syndrome 1 (OMIM:209900)
- CEP104 (centrosomal protein 104): Isolated Joubert syndrome (ORPHA:475, occasional)
- CEP120 (centrosomal protein 120): Isolated Joubert syndrome (ORPHA:475, occasional); Joubert syndrome with ocular anomaly (ORPHA:220493, occasional)
- CEP290 (centrosomal protein 290): Joubert syndrome with oculorenal defect (ORPHA:2318, occasional)
- CEP41 (centrosomal protein 41): Isolated Joubert syndrome (ORPHA:475, occasional); Joubert syndrome with ocular anomaly (ORPHA:220493, occasional)
- COMT (catechol-O-methyltransferase): 22q11.2 deletion syndrome (ORPHA:567, occasional)
- CPLANE1 (ciliogenesis and planar polarity effector complex subunit 1): Isolated Joubert syndrome (ORPHA:475, occasional); Orofaciodigital syndrome type 6 (ORPHA:2754, occasional)
- CSPP1 (centrosome and spindle pole associated protein 1): Isolated Joubert syndrome (ORPHA:475, occasional)
- DYNC2LI1 (dynein cytoplasmic 2 light intermediate chain 1): Ellis-Van Creveld syndrome (ORPHA:289, very frequent)
- EVC (EvC ciliary complex subunit 1): Ellis-Van Creveld syndrome (ORPHA:289, very frequent)
- EVC2 (EvC ciliary complex subunit 2): Ellis-Van Creveld syndrome (ORPHA:289, very frequent)
- FAM149B1 (family with sequence similarity 149 member B1): Orofaciodigital syndrome type 6 (ORPHA:2754, occasional)
- GABRD (gamma-aminobutyric acid type A receptor subunit delta): 1p36 deletion syndrome (ORPHA:1606, occasional)
- GLI1 (GLI family zinc finger 1): Ellis-Van Creveld syndrome (ORPHA:289, very frequent)
- GP1BB (glycoprotein Ib platelet subunit beta): 22q11.2 deletion syndrome (ORPHA:567, occasional)
- HEPACAM (hepatic and glial cell adhesion molecule): Macrocephaly-intellectual disability-autism syndrome (ORPHA:210548, very rare)
- HIRA (histone cell cycle regulator): 22q11.2 deletion syndrome (ORPHA:567, occasional)
- HSPG2 (heparan sulfate proteoglycan 2): 1p36 deletion syndrome (ORPHA:1606, occasional)
- HYLS1 (HYLS1 centriolar and ciliogenesis associated): Isolated Joubert syndrome (ORPHA:475, occasional)
- IFT74 (intraflagellar transport 74): Isolated Joubert syndrome (ORPHA:475, occasional)
- INPP5E (inositol polyphosphate-5-phosphatase E): Isolated Joubert syndrome (ORPHA:475, occasional); Joubert syndrome with ocular anomaly (ORPHA:220493, occasional)
- JMJD1C (jumonji domain containing 1C): 22q11.2 deletion syndrome (ORPHA:567, occasional)
- KATNIP (katanin interacting protein): Isolated Joubert syndrome (ORPHA:475, occasional)
- KCNAB2 (potassium voltage-gated channel subfamily A regulatory beta subunit 2): 1p36 deletion syndrome (ORPHA:1606, occasional)
- KIAA0586 (KIAA0586): Isolated Joubert syndrome (ORPHA:475, occasional)
- KIAA0753 (KIAA0753): Isolated Joubert syndrome (ORPHA:475, occasional); Orofaciodigital syndrome type 6 (ORPHA:2754, occasional)
- KIF7 (kinesin family member 7): Orofaciodigital syndrome type 6 (ORPHA:2754, occasional)
- LMBR1 (limb development membrane protein 1): Syndactyly type 4 (ORPHA:93405, frequent)
- LUZP1 (leucine zipper protein 1): 1p36 deletion syndrome (ORPHA:1606, occasional)
- MKS1 (MKS transition zone complex subunit 1): Isolated Joubert syndrome (ORPHA:475, occasional); Meckel syndrome, type 1 (OMIM:249000); Joubert syndrome with ocular anomaly (ORPHA:220493, occasional)
- MMP23B (matrix metallopeptidase 23B): 1p36 deletion syndrome (ORPHA:1606, occasional)
- OFD1 (OFD1 centriole and centriolar satellite protein): Isolated Joubert syndrome (ORPHA:475, occasional); Orofaciodigital syndrome type 1 (ORPHA:2750, frequent); Orofaciodigital syndrome type 6 (ORPHA:2754, occasional)
- PDE6D (phosphodiesterase 6D): Isolated Joubert syndrome (ORPHA:475, occasional); Orofaciodigital syndrome type 6 (ORPHA:2754, occasional)
- PDPN (podoplanin): 1p36 deletion syndrome (ORPHA:1606, occasional)
- PIBF1 (progesterone immunomodulatory binding factor 1): Isolated Joubert syndrome (ORPHA:475, occasional)
- PIK3CA (phosphatidylinositol-4,5-bisphosphate 3-kinase catalytic subunit alpha): Hemihyperplasia-multiple lipomatosis syndrome (ORPHA:276280, occasional); Megalencephaly-capillary malformation-polymicrogyria syndrome (ORPHA:60040, very frequent)
- PORCN (porcupine O-acyltransferase): focal dermal hypoplasia (OMIM:305600)
- PRDM16 (PR/SET domain 16): 1p36 deletion syndrome (ORPHA:1606, occasional)
- PRKACA (protein kinase cAMP-activated catalytic subunit alpha): Ellis-Van Creveld syndrome (ORPHA:289, very frequent)
- PRKACB (protein kinase cAMP-activated catalytic subunit beta): Ellis-Van Creveld syndrome (ORPHA:289, very frequent)
- PRKCZ (protein kinase C zeta): 1p36 deletion syndrome (ORPHA:1606, occasional)
- PTEN (phosphatase and tensin homolog): Macrocephaly-intellectual disability-autism syndrome (ORPHA:210548, very rare)
- RERE (arginine-glutamic acid dipeptide repeats): 1p36 deletion syndrome (ORPHA:1606, occasional)
- RREB1 (ras responsive element binding protein 1): 22q11.2 deletion syndrome (ORPHA:567, occasional)
- SEC24C (SEC24 homolog C, COPII component): 22q11.2 deletion syndrome (ORPHA:567, occasional)
- SHH (sonic hedgehog signaling molecule): Syndactyly type 4 (ORPHA:93405, frequent)
- SKI (SKI proto-oncogene): 1p36 deletion syndrome (ORPHA:1606, occasional)
- SMO (smoothened, frizzled class receptor): Curry-Jones syndrome (ORPHA:1553, frequent)
- SPEN (spen family transcriptional repressor): 1p36 deletion syndrome (ORPHA:1606, occasional)
- SUFU (SUFU negative regulator of hedgehog signaling): Isolated Joubert syndrome (ORPHA:475, occasional)
- TBX1 (T-box transcription factor 1): 22q11.2 deletion syndrome (ORPHA:567, occasional)
- TCTN1 (tectonic family member 1): Isolated Joubert syndrome (ORPHA:475, occasional)
- TCTN2 (tectonic family member 2): Isolated Joubert syndrome (ORPHA:475, occasional)
- TCTN3 (tectonic family member 3): Isolated Joubert syndrome (ORPHA:475, occasional); Orofaciodigital syndrome type 6 (ORPHA:2754, occasional); orofaciodigital syndrome IV (OMIM:258860)
- TMEM138 (transmembrane protein 138): Joubert syndrome with oculorenal defect (ORPHA:2318, occasional)
- TMEM216 (transmembrane protein 216): Joubert syndrome with oculorenal defect (ORPHA:2318, occasional); Orofaciodigital syndrome type 6 (ORPHA:2754, occasional)
- TMEM218 (transmembrane protein 218): Isolated Joubert syndrome (ORPHA:475, occasional)
- TMEM231 (transmembrane protein 231): Joubert syndrome with oculorenal defect (ORPHA:2318, occasional); Orofaciodigital syndrome type 6 (ORPHA:2754, occasional)
- TMEM237 (transmembrane protein 237): Isolated Joubert syndrome (ORPHA:475, occasional); Joubert syndrome with oculorenal defect (ORPHA:2318, occasional)
- TMEM67 (transmembrane protein 67): Isolated Joubert syndrome (ORPHA:475, occasional)
- TOGARAM1 (TOG array regulator of axonemal microtubules 1): Isolated Joubert syndrome (ORPHA:475, occasional)
- TOPORS (TOP1 binding arginine/serine rich protein, E3 ubiquitin ligase): Orofaciodigital syndrome type 6 (ORPHA:2754, occasional)
- UBE4B (ubiquitination factor E4B): 1p36 deletion syndrome (ORPHA:1606, occasional)
- UFD1 (ubiquitin recognition factor in ER associated degradation 1): 22q11.2 deletion syndrome (ORPHA:567, occasional)
- ZNF423 (zinc finger protein 423): Joubert syndrome with oculorenal defect (ORPHA:2318, occasional)

Further genes annotated to more specific terms (60):
BBS12, BBS2, BBS9, BMP4, C2CD3, CD96, CIBAR1, CPLX1, CTBP1, DDX59, DHCR7, DYNC2H1, DYNC2I1, DYNC2I2, DYNLT2B, EXTL3, FGFR2, FGFRL1, GeneID:105804841, GJA5, GJA8, GLI2, GLI3, HOXD13, IFT140,
IFT172, IFT27, IFT80, IQCE, KDM2B, KIAA0825, LBR, LETM1, LZTFL1, MAP3K20, MAX, MEGF8, MKKS, NEK1, NPHP3, NSD2, OTUD5, PITX1, PLAA, RAB23, RAB34, RPGRIP1, RPGRIP1L, SC5D, SCNM1,
SMOC1, TFAP2B, TMEM107, TTC21B, TXNDC15, WDR19, WHCR, ZNF141, ZRSR2, ZSWIM6
